VCP-NPL4-UFD1 AAA ATPase complex
Xenopus laevis, Gene Ontology annotations

A multiprotein ATPase complex required for the efficient dislocation of ER-lumenal degradation substrates, and their subsequent proteolysis by the proteasome. In budding yeast, this complex includes Cdc48p, Npl4p and Ufd1p proteins. In mammals, this complex includes a hexamer of VCP/p97 (a cytosolic ATPase) and trimers of each of its cofactors UFD1L and NPL4 (NPLOC4) (e.g. a 6:3:3 stoichiometry).

Identifier: GO:0034098
Synonyms: p97-Ufd1-Npl4 complex
Parent terms: is a membrane protein complex; is a endoplasmic reticulum protein-containing complex; part of endoplasmic reticulum membrane
Aspect: cellular component
Evidence codes: IEA electronic annotation

Genes annotated directly (2):
- ufd1.L (ubiquitin recognition factor in ER associated degradation 1 L homeolog): part of, IEA
- ufd1.S (ubiquitin recognition factor in ER associated degradation 1 S homeolog): part of, IEA
